# cleavage furrow formation (GO:0036089)

Organism: Rattus norvegicus
Source: miEAA, GO Annotations indirect mature

microRNAs (2):
- rno-miR-133a-5p
- rno-miR-141-3p
